Gene set: PMC3394947 F1
Species: Homo sapiens
Database: Enrichr library PFOCR Pathways 2023
Study: PMC3394947
Set type: genes read from a pathway figure of a published paper
Resource: https://pfocr.wikipathways.org/

Genes (9):
ACOX2, ACOX3, AHR, DPEP2, LTC4S, MGST3, PPARA, PPARG, PTGES
